microRNA set: CDK5
Species: Homo sapiens
Database: miEAA, miRTarBase mature

microRNAs (1):
- hsa-miR-155-5p
